Organism: Xenopus laevis
Source: Gene Ontology annotations
Aspect: molecular function
Evidence codes: IEA electronic annotation

Genes annotated directly (3):
- shmt1.L: enables, IEA
- shmt2.L: enables, IEA
- shmt2.S: enables, IEA

GO term: glycine hydroxymethyltransferase activity
Catalysis of the reaction: (6R)-5,10-methylene-5,6,7,8-tetrahydrofolate + glycine + H2O = (6S)-5,6,7,8-tetrahydrofolate + L-serine.
Identifier: GO:0004372
Parent terms: is a hydroxymethyl-, formyl- and related transferase activity
